Organism: Homo sapiens
Source: Enrichr library Azimuth 2023
Set type: marker genes of a cell type
Resource: https://azimuth.hubmapconsortium.org/

Genes (9):
CD3D CD3G CD8B CHEK1 CLSPN MKI67 TK1 TRAC TYMS

Gene set: PBMC-L3-CD8+ Proliferating T
